# protein adenylylhydrolase activity

Organism: Mus musculus
Source: Gene Ontology annotations
Aspect: molecular function
Evidence codes: IBA biological aspect of ancestor; IEA electronic annotation; ISO sequence orthology; ISS sequence or structural similarity

Catalysis of the reaction: adenylyl-protein+ H2O = adenylate + protein; mediates the removal of an adenylyl (adenosine 5'-monophosphate; AMP group) from specific residues of target proteins.

Genes annotated directly (1):
- Ficd (FIC domain containing): enables, ISS; IBA; IEA; ISO

Identifier: GO:0044603
Synonyms: protein deAMPylase activity; protein deAMPylation activity
Parent terms: is a phosphoric diester hydrolase activity; is a catalytic activity, acting on a protein
